# mmu-miR-200b

Organism: Homo sapiens
Source: miRecords validated targets

Validated targets (2):
- ZEB1 (zinc finger E-box binding homeobox 1): PMID 18411277
- ZEB2 (zinc finger E-box binding homeobox 2): PMID 18411277
